Organism: Homo sapiens
Source: ChEA3 tissue library, brain
Content: genes co-expressed with the factor in samples of this tissue

Co-expressed genes (300):
OR4R1P, RPS4XP23, PDLIM3, RP11-100E13.3, RP11-147L13.7, GAB4, ZC3H13, ISX, UBE2F, LDC1P, MAJIN, ARMC1, C4orf33, CCDC142, KMT2A, TMIGD2, HMGB1P28, FIP1L1, EEF1A1P25, CD101, MEI4, FBLN1, CAVIN4, HOXA13, KLRC1,
USP17L6P, PRRX2, PPP1R14D, CRACR2A, DET1, RP11-646D13.1, FAM197Y2, AMD1, ERGIC2, GTF2IP7, LRRC37A5P, VENTXP4, THAP12, RP11-555K12.2, RP11-345J4.3, APOC1P1, AC023491.2, RP11-64C12.3, TRAPPC3L, HDAC9, CHST7, DIS3L, RP1-138B7.6, RP11-102M11.1, PHF3,
RP11-333E13.4, RP1-177A13.1, RP5-1198O20.5, LGSN, DACT3, POU5F2, ARHGAP39, OTOA, AP003068.18, SEC14L1, LRRC37A17P, CCDC122, BPHL, RP11-118H4.1, RP11-488L18.3, CCDC18, DALRD3, CEACAM19, AC016712.1, RP11-488L18.1, ARL11, HBZP1, PRND, SLC30A2, UGT2A1,
U82670.9, ACSM2B, ZNF136, ADRB3, NFYA, ZBTB10, PROM2, GABPB2, CD6, CYB5R5, CPAP, PTGIS, STMND1, RP11-454F8.2, LGALS17A, LPAL2, AC156455.2, HCAR1, NLRP3, TMEM81, VWA5B1, TRIM6, GTF2H2B, FMO5, ADAM10,
TMPRSS11CP, GGT6, YAE1, RP11-147I3.1, KCTD18, STYX, PRDM7, SULT2A1, ZNF785, INO80C, KCTD19, CCDC200, KLK10, TOGARAM2, CSPG4P12, RP11-497H16.8, MSRB2, INTU, CCDC66, SDHAF4, BMS1P1, ZNF84, RP1-76C18.1, C1orf56, EYS,
HSD17B2, AC110615.1, FOXG1, WASHC4, TMEM236, FANCL, AC073065.3, PRKN, POM121L7P, ZNF554, LRMDA, RP11-403D15.1, MFN1, ECT2L, PAFAH1B2, XRRA1, LDHAL6CP, MYLK3, IDO2, ABRA, ADRA1A, PBDC1, RP11-455G16.1, MZB1, PRAMEF17,
PDPR, MIER1, MFSD11, C2orf81, RP11-749H20.3, SMAGP, CD180, SMARCAL1, IYD, RNF125, ZNF556, POU2F3, CRPPA, KLHL33, KLK11, RP11-347C12.3, CA5A, KLRD1, RNASE10, SPATA6L, REXO1L1P, WFDC1, RPS4XP14, HNRNPH1, OLA1P3,
AC010886.2, ZNF639, PTBP2, RSPH3, RP11-307A17.2, EMX2, BEAN1, HERC2P8, ACOT11, RP11-613H2.2, ZSWIM1, C5AR2, C4orf36, HERC2P5, FEZF1, KMO, BNIP3P37, CFAP69, ZBTB8B, TIGD1, RP11-10O17.1, CTC-543D15.1, TRIM66, LFNG, PTP4A2P1,
CEACAM22P, CYP4F8, ZNF19, SACK1F, WHAMMP3, PRAM1, TDRD12, SAXO5, ARHGEF38, ADH4, RDH16, SGK3, PMS2P10, RPL41P2, DNM1P46, ADGB, CTD-2521M24.4, TPTE2P2, DBT, NLRP12, CA5B, PDCD6IPP2, SMG1P4, GYG2P1, MPV17L,
TIMM23B, GBP4, CHM, ITPRID1, ZNF665, NBPF9, ZNF843, LRRC2, PABPC1P11, PTK6, MUC15, ZNF383, UGT1A1, HMGN2P17, CTD-2367A17.1, EIF4EBP2, UGT2B15, GALR1, TSEN2, MRPL42, KRT18P41, TRAF3IP2, C4BPB, TMEM154, SYNE3,
CCDC14, ZNF526, CCDC125, WDHD1, ZFP42, CEP162, SLC25A16, AL365202.1, ZNF525, NXNL2, KCNJ14, FAM227A, AMD1P4, SGO2, IQANK1, NOS1, OTX2, RP11-169L17.3, LRCH3, IKZF3, CELP, CCDC69, LINC02898, ERVW-1, ARL17B,
HSD17B7P2, ACVR2A, MTATP6P2, ZDHHC8BP, NUGGC, UBR5, SLFN12L, CDKL1, ETNK1, GSDMB, ATP10B, TRA2A, LIMD1, RP3-486I3.4, PTRH1, CFAP74, CRLF3, SLC22A25, ANKLE1, AC079250.1, RP11-627K11.3, PRELP, RP11-402K9.1, SPN, CMBL

Transcription factor: ZNF544 (zinc finger protein 544)
